Organism: Mus musculus
Source: miEAA, GO Annotations indirect mature

microRNAs (108):
mmu-let-7b-5p mmu-miR-103-3p mmu-miR-106b-5p mmu-miR-1187 mmu-miR-124-3p mmu-miR-125a-5p mmu-miR-125b-5p mmu-miR-1264-3p mmu-miR-126a-5p mmu-miR-128-3p mmu-miR-129-5p mmu-miR-133a-3p mmu-miR-136-5p mmu-miR-137-3p mmu-miR-142a-5p mmu-miR-149-5p mmu-miR-155-5p mmu-miR-15a-5p mmu-miR-16-5p mmu-miR-17-5p mmu-miR-181a-5p mmu-miR-188-3p mmu-miR-1904 mmu-miR-1912-3p mmu-miR-195a-5p
mmu-miR-1962 mmu-miR-200b-3p mmu-miR-200c-3p mmu-miR-204-5p mmu-miR-206-3p mmu-miR-20a-5p mmu-miR-210-3p mmu-miR-2183 mmu-miR-21a-5p mmu-miR-223-3p mmu-miR-24-3p mmu-miR-297a-5p mmu-miR-297b-3p mmu-miR-29a-3p mmu-miR-29b-3p mmu-miR-29c-3p mmu-miR-301b-3p mmu-miR-3057-3p mmu-miR-3062-5p mmu-miR-3065-5p mmu-miR-3098-3p mmu-miR-30e-5p mmu-miR-3105-3p mmu-miR-329-3p mmu-miR-335-3p
mmu-miR-340-5p mmu-miR-344d-3p mmu-miR-344e-3p mmu-miR-344g-3p mmu-miR-3470a mmu-miR-3473c mmu-miR-34a-5p mmu-miR-34b-5p mmu-miR-351-5p mmu-miR-362-3p mmu-miR-362-5p mmu-miR-369-3p mmu-miR-374b-5p mmu-miR-381-3p mmu-miR-3963 mmu-miR-410-3p mmu-miR-425-5p mmu-miR-429-3p mmu-miR-448-3p mmu-miR-449a-5p mmu-miR-466a-3p mmu-miR-466a-5p mmu-miR-466d-3p mmu-miR-466d-5p mmu-miR-466e-3p
mmu-miR-466e-5p mmu-miR-466f-3p mmu-miR-466i-3p mmu-miR-466i-5p mmu-miR-466k mmu-miR-466l-3p mmu-miR-466l-5p mmu-miR-466n-3p mmu-miR-466p-5p mmu-miR-467f mmu-miR-467g mmu-miR-485-5p mmu-miR-497a-5p mmu-miR-503-5p mmu-miR-539-3p mmu-miR-539-5p mmu-miR-541-5p mmu-miR-568 mmu-miR-669a-3-3p mmu-miR-669a-3p mmu-miR-669f-3p mmu-miR-669i mmu-miR-669j mmu-miR-669m-3p mmu-miR-669o-3p
mmu-miR-686 mmu-miR-687 mmu-miR-741-3p mmu-miR-758-3p mmu-miR-760-3p mmu-miR-871-5p mmu-miR-879-5p mmu-miR-9-5p

microRNA set: metanephros development (GO:0001656)
